Organism: Homo sapiens
Source: Enrichr library DisGeNET
Set type: genes associated with a disease
Resource: https://www.disgenet.org

Genes (11):
ELN, ELF3, NEU1, NFIB, CTSA, HEXA, NFIX, GLB1, SGCG, NFIC, NFIA

Gene set: Gangliosidosis GM1
